Gene set: NRXN1
Species: Homo sapiens
Database: Harmonizome dataset Pathway Commons Protein-Protein Interactions
Description: neurexin 1. Neurexins function in the vertebrate nervous system as cell adhesion molecules and receptors. Two neurexin genes are among the largest known in human (NRXN1 and NRXN3). By using alternate promoters, splice sites and exons, predictions of hundreds or even thousands of distinct mRNAs have been made. Most transcripts use the upstream promoter and encode alpha-neurexin isoforms; fewer transcripts are produced from the downstream promoter and encode beta-neurexin isoforms. Alpha-neurexins contain epidermal growth factor-like (EGF-like) sequences and laminin G domains, and they interact with neurexophilins. Beta-neurexins lack EGF-like sequences and contain fewer laminin G domains than alpha-neurexins. The RefSeq Project has decided to create only a few representative transcript variants of the multitude that are possible. [provided by RefSeq, Oct 2008] (NCBI Entrez Gene Database, 9378)
Link: http://www.ncbi.nlm.nih.gov/gene/9378
Set type: interacting protein
Association: protein-protein associations from low-throughput or high-throughput protein-protein interaction data
Measurement: association by data aggregation

Genes (12):
SDCBP, ATP13A2, SYT13, CASK, NLGN3, NLGN2, SIPA1L1, NLGN1, PDZD2, AFDN, MACF1, MYO16
